Organism: Homo sapiens
Source: DSigDB
Evidence: PubChem bioassay activity

Targets (1):
- DUSP1 (dual specificity phosphatase 1)

Compound: allopurinol
